# Tead4 (TEA domain family member 4) (part 1 of 5)

Organism: Mus musculus
Source: UniBind robust binding sites
Method: ChIP-seq peaks with a well-placed motif match, within 1000 bases of a transcription start site; from most of the collection's experiments

Genes with a site, most supported first (14881):
Ascc2 Mrpl22 Grn Lmo7 Myl12a Fam107b ENSMUSG00000110498 Mrpl30 Mitd1 Mir6349 Maip1 Tyw5 Clasp1 Gm38140 ENSMUSG00000097113 ENSMUSG00000097448 ENSMUSG00000096851 Tor1aip2 Atf6 ENSMUSG00000053925 Ptpn14 Nhsl1 Ccn2 Micu1 ENSMUSG00000095615
Txnrd1 Gm38560 Arl1 Gm4925 Dusp6 Gm36283 ENSMUSG00000040195 Thg1l Phykpl Snap47 Kctd11 Mir6924 Mir22 Inpp5k Mrpl45 Arhgap23 Nr1d1 Ifrd1 Gm7008 Mir1938 Mnat1 Zfp322a Gcnt2 Ogn Fancc
ENSMUSG00000112964 Atg10 Cdk7 Ccnb1 Lats2 Gm49361 Bnip3l Rai14 4930556M19Rik Gm34150 Atad2 C030006K11Rik Myh9 Gga1 ENSMUSG00000090500 Rarg Cbx5 Litaf Pcyt1a Airn ENSMUSG00000085705 Ciao3 Cenpq Mmut Arhgap12
Tcf4 Smarca2 Avpi1 Dnmbp Echdc3 Enkur Thnsl1 Slc25a25 Zbtb6 Rabgap1 Zbtb26 Ppp6c Tnfaip6 Spc25 Timm10 Acp2 ENSMUSG00000086206 Cstf3 Gm13986 Ctdspl2 Mageb3 Zmynd8 ENSMUSG00000085274 Gm43804 Cct3
Tsacc S100a11 S100a10 Agl Mtap Alg6 Gm12746 Dmap1 Tinagl1 Phactr4 Crocc Zfp933 Gm42675 5031425E22Rik Abcb8 Tmem129 Tacc3 Man2b2 Tmem128 2900026A02Rik Fam216a Gpn3 Trip6 Ap4m1 Mcm7
Gpr146 Mafk Creb3l2 ENSMUSG00000107440 Isy1 Mcm2 ENSMUSG00000045095 Chmp2a Polr1g Ppp1r13l Zfp235 Plekhg2 2200002D01Rik Cep89 Faap24 Gys1 Ruvbl2 Serpinh1 Clpb Parva Gm21974 Vkorc1 Fam53b Erich1 ENSMUSG00000074461
Pomk Bst2 Cherp ENSMUSG00000118643 Gm26759 Zfp426 Ldlr ENSMUSG00000097155 Gm47175 U2surp Gm28424 Amotl2 Ip6k2 Zfp185 Prkx Gm38049 Nop58 Nbeal1 Mettl21a Gm28982 Scg2 Pask Ppp1r7 Gm1627 A830008E24Rik
Lhx4 Cep350 ENSMUSG00000102833 Pigc Gm38304 Gm37168 Plekhg1 Akap12 Tnfaip3 Rwdd1 Calhm5 Traf3ip2 Gm16364 Zbtb24 Ddx50 Ank3 Pcnt Syde1 ENSMUSG00000112021 Rnf126 Tmem259 Metap2 Rab21 ENSMUSG00000112301 Msrb3
ENSMUSG00000086522 Mbd6 ENSMUSG00000092593 Pan2 Nabp2 Rps26 Slc35e4 Nudcd3 A730071L15Rik Fbxo48 Eldr Sptbn1 Maml1 Rnf187 Jmjd4 Natd1 Spag7 Ska2 Prr11 Spag9 Erbb2 P3h4 Ghdc Stat3 Psme3
Dusp3 Cfap97d1 Arf2 Bptf Abca9 Galk1 Septin9 Alyref Anapc11 Sf3b6 Strn3 Arhgap5 Fkbp3 Plekhg3 Mir5135 Atp6v1d Eif2s1 Slirp ENSMUSG00000079036 Ptpn21 Rps6ka5 Lgmn Ccnk Setd3 Siva1
Cep170b Crip2 Akr1e1 ENSMUSG00000094772 H3c1 Dtnbp1 ENSMUSG00000097375 Fgd3 Gm48548 Cltb Gm47585 Cdk20 ENSMUSG00000113696 Fastkd3 Mtrr Pdcd6 Il6st Gpx8 Pelo Nnt ENSMUSG00000116207 Chchd1 ENSMUSG00000097577 Bap1 Phf7
Ncoa4 Bmpr1a Cgrrf1 ENSMUSG00000061510 Gm49130 ENSMUSG00000053821 Fbxl3 Dab2 Myo10 Rrm2b ENSMUSG00000115249 Tyw2 Cdc42ep1 ENSMUSG00000089680 Ncaph2 Lmf2 Scaf11 Tuba1b Nr4a1 Aaas Gm36246 Copz1 Cdip1 Fgd4 Senp2
Eif4a2 Ubxn7 Itgb5 Dppa2 Gm49226 Rcan1 Runx1 Chd1 Zfp40 Paqr4 Rps2 Snora78 ENSMUSG00000090101 Luc7l Zfp871 ENSMUSG00000091968 Brd2 Prrc2a Gm17705 Tcf19 Ier3 ENSMUSG00000089849 Polh Xpo5 Tjap1
Mir6976 Nfya Oard1 ENSMUSG00000117414 Gm50199 Smim3 Rab27b Ccs Ccdc87 Rin1 Rela Tjp2 Ric1 A930007I19Rik Sgms1 Frat1 Got1 Ldb1 Stn1 ENSMUSG00000092966 Itprip Ablim1 Pfkfb3 Otud1 Etl4
Tmem250 Qsox2 Sptan1 Abl1 Gm13427 LOC139307843 Niban2 Gm13523 Pkp4 Fmn1 ENSMUSG00000085448 Stk35 ENSMUSG00000085640 Commd7 Samhd1 Dhx35 Slc12a5 Gm52960 Dido1 Mir3092 Gm10728 Wwtr1 Rnf13 Kpna4 Gm37855
Pmf1 Msto1 Gabpb2 Gm16740 Adamtsl4 ENSMUSG00000087610 Slc22a15 Gstm2 Cnn3 Gm42928 Gm42929 Arln 4933405D12Rik Ube2d3 4930539J05Rik Dnajb4 Cryz Tyw3 Dnajb5 Nr4a3 Mier1 Dnai4 Prkaa2 Ccdc17 C530005A16Rik
Foxj3 Frg2f1 Ctps1 Nfyc Macf1 Mrps15 Pef1 ENSMUSG00000066178 Tmco4 Epha2 Eno1 Phf13 Mpv17 Gm43660 Gm3716 Wdr19 Atp10d Gpat3 Mtf2 AI480526 Kntc1 Rsrc2 Wbscr25 Hspb1 Zscan21
Bri3 Zkscan5 Zc3hav1l Zfp212 Fkbp9 Mad2l1 Vamp8 Iqsec1 Setmar Itpr1 Rad18 Brpf1 Gm43935 Raf1 ENSMUSG00000107994 Tspan9 Tead4 Arhgdib Bicra Six5 Fosb Zfp94 Phldb3 Sertad1 Prx
ENSMUSG00000087371 Mrps12 Sars2 Sirt2 Nfkbib Actn4 Wtip Plekhf1 Etfb Etfbl Med25 Rras Ramac Hikeshi Rsf1 Aamdc Neu3 ENSMUSG00000099137 Mrpl17 Dennd2b Sbf2 Tead1 ENSMUSG00000085945 Tnrc6a Eif3c
Cdipt Zfp768 Tacc2 2310057M21Rik Bet1l Ric8a Gm45785 Rassf7 Tspan4 Mrgpre Ing1 Arhgef10 Eif4ebp1 Dlc1 Wwc2 Fbxo8 Cep44 Myo9b Haus8 Large1 Slc10a7 Rbmxl1 Rfx1 C330011M18Rik Cx3cl1
Gm31036 Nfat5 Gabarapl2 Irf2bp2 Chordc1 Zfp317 Icam4 Tmed1 Bcl9l Cryab Hspb2 Ubl7 Cd276 Tipin Clpx Mapk6 4933433G15Rik Plscr2 Gm5370 Dzip1l Parp3 Rrp9 Lamb2 Slc26a6 Elp6
Gpd1l Zbtb47 ENSMUSG00000097820 5730405O15Rik Ddx3x Pgk1 Lypla1 Gm37988 Lactb2 Ercc5 Gm20257 Idh1 Prkag3 Gmppa Irs1 Ing5 Tmem177 ENSMUSG00000101386 Mcm6 Mapkapk2 Nuak2 Adipor1 Gm37101 Dennd1b Gm37045
Cenpl Dars2 Mettl18 Firrm Gm37516 Rab3gap2 Gpatch2 Cd46 Cited2 Gm48045 ENSMUSG00000097742 Rtn4ip1 Mcm9 Jmjd1c Cirbp Uqcc6 1810014B01Rik Hsp90b1 Ttc41 ENSMUSG00000092686 Tmcc3 Csrp2 Mirlet7i ENSMUSG00000112237 Gm47972
Naca Ptges3 Rbms2 Mtif2 ENSMUSG00000087474 ENSMUSG00000081098 Atox1 Arf1 Lrrc75a Naa38 Pld2 ENSMUSG00000072768 Pfn1 Tax1bp3 Emc6 ENSMUSG00000088913 Pipox Utp6 Rasl10b Appbp2 Appbp2os ENSMUSG00000098943 ENSMUSG00000105025 Supt4a Cox11
Stxbp4 Nme2 Sp2 Snora21 Rpl23 Cdk12 Psmd3 Fkbp10 Klhl11 Cavin1 Plekhh3 Gpatch8 Ccdc43 Map3k14 ENSMUSG00000078635 Nol11 Cep112 Sec14l1 Tnrc6c Mir1932 Gm36495 Cbll1 Gm29541 G2e3 Cfl2
ENSMUSG00000113209 Ppp2r3c Prorp Psma6 Actn1 Sipa1l1 Acot2 Jdp2 Gm47863 Irf2bpl ENSMUSG00000086689 Gm48296 Coa8 Bag5 Itgb8 ENSMUSG00000113440 H4c3 H4c2 ENSMUSG00000075029 H4c1 Ranbp9 Omd B230219D22Rik ENSMUSG00000102282 Zfp595
Clptm1l Arb2a Tmem161b A230107N01Rik ENSMUSG00000097932 Atxn7 Top2b Gm48163 Anxa7 Sec24c ENSMUSG00000095087 Ap3m1 Adk Gm32307 Gm47920 Erc2 Styx Hnrnpc Gmpr2 Nedd8 Ccdc25 Lpar6 Obi1 Ntaq1 ENSMUSG00000098308
Zfp623 Sack1h ENSMUSG00000115332 Commd5 Hdac7 Bcdin3d Cox14 Mrtfb Bmerb1 Ifitm7 Yars2 Top3b Lztr1 Arvcf Eif2b5 Ephb3 Lpp Opa1 Gm26569 Lrrc15 Xxylt1 ENSMUSG00000116617 Gm46560 ENSMUSG00000116840 Ccdc191
Qtrt2 Cldnd1 4930453N24Rik Vgll3 Ppp2r1a Gm49761 Gm50433 Zfp13 Tedc2 Nherf2 Jmjd8 Wfikkn1 Atp6v0e Tead3 Gm36199 Gm26885 Tapbp Gm19412 H2-DMa C2 Gm20547 Cchcr1 Ddr1 Nrm H2-T13
Polr1has Polr1h Mad2l1bp Ubr2 Rab5a Myl12b Slc30a6 Prepl Camkmt Gm30794 ENSMUSG00000117361 Msh2 Ston1 Map3k8 4833419F23Rik Gm50096 Mpp7 Osbpl1a Asxl3 Zfp397 Zfp35 Gm41693 Pcdhgc3 Tnfaip8 ENSMUSG00000086600
Phax Aldh7a1 Fbxo38 Spink10 Smad4 Smad7 Gm20544 4930445N18Rik Rbm4 Dpp3 Nudt22 Trpt1 Atl3 Hnrnpul2 Ttc9c Tmem138 Cyb561a3 Gm54639 Ankrd1 Plce1 ENSMUSG00000117848 Sh3pxd2a Gsto1 Cacul1 Stam
Stamos Man1b1 Ubac1 Gle1 Fubp3 Ttc16 Ptrh1 Arpc5l Fign Ptprj ENSMUSG00000085976 Iftap Scg5 Rtf1 Tmem87a Ganc Snap23 Cdan1 Ncaph Mertk Fbln7 Atrn ENSMUSG00000085566 Cds2 Zfp1001
6820408C15Rik Zcchc3 Asxl1 2500004C02Rik Gm826 Sdc4 Cse1l Snai1 Ogfr Pex2 ENSMUSG00000048106 Cp Fndc3b Pld1 Gm29230 5031434O11Rik Gm38200 Mbnl1 Ubqln4 Lamtor2 Hax1 Gm19710 Rab13 Rps27 Slc39a1
Pogz Pex11b Gm42957 Gm42941 Strip1 ENSMUSG00000078604 Ampd2 ENSMUSG00000088185 Gm43435 Rtca Ccn1 ENSMUSG00000097183 Bcl10 Ctbs Fubp1 Asph ENSMUSG00000092724 Pip4p2 Mdn1 Dcaf12 Atosb Arhgef39 Trmo Rgs3 Cdk5rap2
Adamtsl1 Klhl9 Gm26566 Pde4b Magoh Txndc12 Btf3l4 Faf1 Mast2 Tmem53 Armh1 Tmem125 P3h1 AU022252 Oscp1 Trappc3 Zmym4 Khdrbs1 Fabp3 ENSMUSG00000073752 Epb41 Gale Klhdc7a Mir2139 Cplane2
ENSMUSG00000085395 Spen Casz1 H6pd Dmtf1 Smarcd3 Gtf3c2 ENSMUSG00000101678 Ift172 Mrpl33 Sh3tc1 Apbb2 Scfd2 Pdgfra Aasdh Ppat Paics Rest Shroom3 Vamp9 Arhgap24 Wsb2 Mphosph9 Mtrfr Kmt5a
Nupr2 Gm42467 Gm42884 Ephb4 Pcolce Gpc2 Stag3 Gm43720 Pdap1 Bud31 ENSMUSG00000097321 Pdk4 Gm4876 St7 ENSMUSG00000098525 ENSMUSG00000098567 ENSMUSG00000098874 Zc3hc1 Akr1b1 Hotairm1 Hoxa1 ENSMUSG00000098537 ENSMUSG00000108081 Aup1 Htra2
Tpra1 Gm44207 Hdac11 Foxp1 Tada3 Arpc4 Tmcc1 Depp1 Parp11 Tulp3 Gm26770 Lrp6 Ppfibp1 Ndufa3 Cdc42ep5 Rdh13 Kptn Apoe Nectin2 Megf8 Snrpa Actmap Hnrnpl Ccne1 AW146154
Zfp719 Vrk3 Zfp473 Cyfip1 Tjp1 Gm10974 Lysmd4 1700112J16Rik ENSMUSG00000109021 Mesd Gm49493 Fzd4 Picalm 2310010J17Rik Tmem126a Gm44907 Dgat2 Mrpl48 Fchsd2 Rrm1 Fhip1b Gm45885 Olfml1 Plekha7 Gm25579
Cdiptos Mylpf Tbc1d10b Setd1a Stx4a Bckdk Ate1 Gm44647 Chst15 Mtg1 Gatd1 LTO1 Bc1 Pnpla6 Fcor Gm39121 Tdrp Plat Ankle1 Ccdc194 Zswim4 Rad23a Rnaseh2a Mylk3 Heatr3
ENSMUSG00000055968 Mir7071 Chd9 Gfod2 Slc12a4 Taf1c Itgb1 Yap1 Gm45494 Mtmr2 Cdkn2d Zfp809 Ets1 Cdon Usp2 ENSMUSG00000032048 Snx33 Gm47790 Gm47430 Col12a1 Zbtb38 Gm37962 Gpx1 Kif9 Klhl18
Zfp445 Pgrmc1 Flna ENSMUSG00000015290 Rbm41 Prps1 Zrsr2 Gm1720 ENSMUSG00000079671 Sulf1 Terf1 Rpl7 Eloc D030040B21Rik Gm29610 Tpp2 Gm18303 Gls Stk17b Als2 Fzd7 Abi2 Gm16076 ENSMUSG00000093843 Tmbim1
Ctdsp1 Zfp142 Bcs1l Mir6352 Itm2c Ackr3 Mab21l4 Farp2 Epb41l5 Dbi 3110009E18Rik Nckap5 Elk4 Rbbp5 6030442K20Rik Mdm4 Gm29257 Ube2t Rnpep Lmod1 Phlda3 Tmem9 Ddx59 9230116N13Rik Glrx2
Rnf2 ENSMUSG00000103238 Fam20b Sec16b Tiprl Ddr2 Tagln2 Ifi204 ENSMUSG00000086350 Psen2 Cnih4 Eprs1 Gm2061 Spata17 Gm40604 Vnn1 Arhgap18 Dse Sec63 Gpx4-ps2 Arid5b Cdc34 Prss57 Ptbp1 Atp5f1d
Midn Gamt Abhd17a Dapk3 Glt8d2 Tcp11l2 Mterf2 Slc25a3 Socs2 5730420D15Rik Gm47708 Ccdc59 Mettl25 Atxn7l3b ENSMUSG00000097185 Cpsf6 Nup107 Lrig3 Ctdsp2 Tspan31 A730063M14Rik Spryd4 Apon Erbb3 Cdk2
Gas2l1 Wdpcp Mdh1 Ehbp1 Zrsr1 Vrk2 ENSMUSG00000068314 Gm12103 ENSMUSG00000085772 Mat2b Nudcd2 Hmmr Trappc2b Rad50 Mir7671 Tnip1 Sparc Zfp672 Trim17 H2ac25 H2bc26 ENSMUSG00000106175 Mprip Cops3 Mmgt2
ENSMUSG00000086677 Cyb5d1 Tmem88 Gabarap Kif1c Derl2 Mis12 Tsr1 Sgsm2 Myo18a Eral1 Ddx52 Ppm1d Phb1 Gngt2 Nfe2l1 Copz2 Mir152 ENSMUSG00000085955 Igfbp4 ENSMUSG00000092762 Mapt Pitpnc1 Helz ENSMUSG00000087259
Tsen54 Wbp2 Trim47 Srp68 Timp2 Fn3k Matn3 Lratd1 Gm48558 Gemin2 Mthfd1 Gm47525 Sptb Zfyve26 Riox1 Gm26571 Acyp1 Zc2hc1c Tmed10 Gm47819 Tgfb3 Gm48008 Cipc Tmem179 ENSMUSG00000053499
Gm35413 Idi1 Gm48574 Gm48871 Cmah ENSMUSG00000084788 Pxdc1 Gm15908 Eci2 ENSMUSG00000114638 Pak1ip1 A730081D07Rik Nol7 Id4 A330048O09Rik Ninj1 Fgfr4 Rab24 Lect2 Gas1 Gm47602 Ctsl Gm28557 Zfp458 Zfp87
Gm26965 Cast Cert1 Btf3 Gm9828 Rad17 ENSMUSG00000052293 ENSMUSG00000078941 Mast4 Gm47851 Gm15287 Oxsm Gm47794 Ecd Fam149b Arf4 ENSMUSG00000090861 Appl1 Gm15221 Gmfb Samd4 ENSMUSG00000115100 Pip4p1 Oxa1l Prmt5
ENSMUSG00000040840 Thtpa Ska3 Mrpl57 Spryd7 Kctd9 Mir6950 ENSMUSG00000093684 Dnajc3 Ccdc152 Tars1 Mir7212 Rnf19a Ncald Gm41307 Azin1 Gm49077 Baalc 9130401M01Rik Cyrib ENSMUSG00000115752 Them6 Ly6e Mafa Iqank1
Eppk1 Ddx17 Gtpbp1 Rpl3 ENSMUSG00000105167 Slc25a17 Rbx1 Ccnt1 ENSMUSG00000091050 Gm5475 Slc11a2 Spryd3 Sp1 Hnrnpa1 Gtsf1 Mgrn1 Mettl22 ENSMUSG00000116324 Mcm4 ENSMUSG00000088049 Gm16618 Mb21d2 4632428C04Rik Lsg1 Ncbp2
Ncbp2as2 Senp5 Rubcn 1600019K03Rik Fam162a Mix23 Gm9968 Gm15638 Mir5118 Nfkbiz Atp5pf Ltn1 Smim11 ENSMUSG00000098983 C2cd2 Tfb1m 1700102H20Rik Synj2 Gm49959 Wtap Bicdl2 Elob Amdhd2 Abca3 Abca17
Telo2 Chtf18 Rpusd1 Haghl Bnip1 Uqcc2 Zfand3 Gm50019 H2-Q1 Mdc1 Rnf39 Zfp57 Cd2ap Gnmt Rpl7l1 Ccnd3 Sema6b Ptprs Crb3 Slc25a23 Gpr108 Man2a1 ENSMUSG00000097154 Ltbp1 Rasgrp3
Srsf7 Ttc39d ENSMUSG00000105064 Kif5b ENSMUSG00000117519 Npc1 Dtna Ammecr1l Lims2 Ercc3 Apc Gm10548 Srp19 Cdc25c ENSMUSG00000097755 Rell2 Lars1 Mcc Eif1a Sh3tc2 Mbd2 Acaa2 ENSMUSG00000088689 Gm23119 Slc66a2
Ptgr3 Fbxo15 Tmx3 A930001C03Rik Rhod Slc29a2 Brms1 Sf3b2 Gm50203 Map3k11 Pcnx3 Prdx5 Trmt112 Stip1 Tmem223 Ubxn1 Eef1g Sdhaf2 Cpsf7 Gm44859 Zfp91 Lpxn Gm44505 Gna14 Anxa1
Plgrkt Il33 Acta2 Rpp30 Btaf1 Cep55 ENSMUSG00000069554 Sfxn3 Fbxw4 Nt5c2 Xpnpep1 4930449E18Rik Frmd4a Surf2 Surf1 AA645442 Cercam Miga2 Tor1b BC005624 Usp20 Dab2ip Nr6a1 Qtman Gm13481
Acvr1 Rbms1 Scn2a Slc25a12 ENSMUSG00000082152 Arfgap2 Harbi1 Atg13 Gm13792 Hsd17b12 BB218582 Emc4 ENSMUSG00000077705 Meis2 Knstrn Zfp106 Sppl2a Snrnp200 1810024B03Rik Zc3h6 Gm10762 Ap5s1 Dtd1 Napb Pdrg1
Mapre1 Chmp4b Trp53inp2 Acss2 Uqcc1 Spag4 Cpne1 Rbm12 Gm28036 Rbm39 Gm14225 Tgif2 5730471H19Rik Rab5if 5430405H02Rik Slpi Pltp Gm14321 ENSMUSG00000087648 Zfp64 Mims2 Stx16 Uckl1 ENSMUSG00000082766 Sec62
ENSMUSG00000097786 Phc3 Ccna2 Gm5148 Mme ENSMUSG00000103513 Golim4 Map9 Glt28d2 Gm37240 ENSMUSG00000106508 Nes Iqgap3 S100a6 Ensa Ca14 Notch2 Man1a2 Trim45 Olfml3 Gm29572 Gstm7 Psrc1 Gm12522 Taf13
Wdr47 Gm43097 Dph5 A930005H10Rik Gm43542 Arhgap29 Egf Papss1 ENSMUSG00000105619 Nexn Lyn Runx1t1 Nbn Cpne3 Map3k7 Casp8ap2 Akirin2 Mob3b Aptx Ccl27a ENSMUSG00000096974 Gba2 Rgp1 Gne Zfp189
Mrpl50 Ctnnal1 Tmem245 Ptpn3 Pakap Zfp37 Alad Pole3 4933430I17Rik Ccdc171 Plaa Tek Patj Pars2 Scp2 Nasp ENSMUSG00000094405 Elovl1 Svbp Ppcs Zmynd12 Exo5 Ppie Gm12915 Mnmip1
Rbbp4 Zbtb8os Txlna Rpa2 ENSMUSG00000086850 Cnksr1 Stpg1 Srsf10 Luzp1 ENSMUSG00000101493 Capzb Gm13074 Tardbp Acot7 Slc35e2 Acap3 Pusl1 Noc2l Phtf2 Tmem60 Cdk5 Chpf2 Prkag2 Rbm33 Slc5a6
Atraid Gm43852 Poln Haus3 Rnf4 Fam193a Stx18 Bod1l Gm43020 Prom1 ENSMUSG00000072962 Slc34a2 ENSMUSG00000090642 Tbc1d19 Limch1 Usp46 Ythdc1 Utp3 Rchy1 Thap6 Gm33370 Gm33100 Gm9484 Lin54 ENSMUSG00000106586
Lrrc8b Fbrsl1 Gm42596 Ssh1 Alkbh2 Ddx54 Rita1 Setd1b Snrnp35 Rabgef1 Rhbdd2 Aimp2 ENSMUSG00000079109 Stard13 Bet1 Smim30 1110019D14Rik Ing3 ENSMUSG00000095596 Smo Ahcyl2 ENSMUSG00000099073 Gm44296 Lncpint Cald1
Fam180a Tpk1 Repin1 Gm44965 Creb5 Rnf181 Vamp5 Ino80b Rtkn Dctn1 Stambp Gm28720 Gm43936 Aplf E230015B07Rik Sec61a1 Gm44430 Abtb1 Gm15612 ENSMUSG00000097462 Arl6ip5 ENSMUSG00000100219 Mbd4 Ift122 ENSMUSG00000092625
Lrtm2 Adipor2 Wnt5b Kdm5a Gm44260 Slc6a13 Phc1 Gm5112 C1ra Ing4 Gm44597 Mrpl51 Ncapd2 Foxm1 2310001H17Rik Gm47861 Gpr19 H4c16 Gm43969 Art4 Aebp2 Pyroxd1 ENSMUSG00000085658 Resf1 ENSMUSG00000109830
Fbxo46 Qpctl Snrpd2 Bcam Gm26600 Zfp428 Pinlyp Xrcc1 Cic 4732471J01Rik Samd4b Psmd8 Sipa1l3 Zfp940 Gm26554 Tmem147 Pdcd5 Nr1h2 Fuz Cyth2 Gm45444 Pgpep1l ENSMUSG00000109028 6030442E23Rik Gm44686
Sema4b Gm15880 Cpeb1 ENSMUSG00000109401 Gm44860 Ankrd42 Gm37008 Tsku Trim6 Trim12c Rrp8 Ilk Mical2 Rras2 Crym Ubfd1 Ears2 Nfatc2ip Rabep2 Prr14 Phkg2 Gm28198 ENSMUSG00000108626 Pidd1 Cd151
Syt8 Osbpl5 Gm14376 Gm32540 Ckap2 Mrps31 Plpbp ENSMUSG00000091154 7420700N18Rik Slc7a2 Mtus1 ENSMUSG00000085445 Gm45458 Rwdd4a Trappc11 Hmgb2 Clcn3 Palld Naf1 Cope Ddx49 Kxd1 Pgpep1 Zfp882 Smad1
Il15 Cyld Dok4 Katnb1 Cdh11 Phaf1 Psmb10 Mir7074 Dpep2 Zfp90 Txnl4b Dhx38 Dhodh Fcsk Nudt7 Piezo1 Endod1 Bkgd Dcps Ddx25 Pus3 Ubash3b Cep164 Sidt2 A830035O19Rik
Idh3a ENSMUSG00000103486 Kif23 Cln6 Gm36033 Snapc5 Rab11a Ints14 Aph1c Gm17098 Tpm1 Elovl5 Snx14 Zfp949 Xrn1 ENSMUSG00000097777 Faim Armc8 Stag1 Cdv3 Naa80 ENSMUSG00000102324 4930447F24Rik Als2cl Tmie
Pdcd6ip Cmtm6 Gm31410 Cmc1 Gm17399 Plcd1 Dlec1 Ctnnb1 Trak1 Wdr45 Gm45208 Wdr13 Rbmx Iqsec2 Acot9 Msl3 Mid1 ENSMUSG00000090031 Cspp1 Gm38223 Gm28095 Mcm3 Fam168b Ankrd23 Lipt1
Slc67a2 Col5a2 Gm28151 Gm28323 Ccdc150 Plcl1 1700066M21Rik 4930558J18Rik ENSMUSG00000100202 Cflar Pard3bos3 Ino80d Ino80dos Ttll4 Ankzf1 Atg9a Speg Acsl3 Utp14b Cul3 Gm22786 Eif4e2 Neu2 Dusp28 Hdlbp
Septin2 Pam Phlpp1 Gm20753 Vps4b Actr3 Mgat5 Dars1 Lemd1 Dstyk Zbed6 Zc3h11a Ppp1r12b Inava Gm24086 Tor3a Mrps14 2810442N19Rik Dnm3os Gorab F5 Gm16548 Pbx1 Hsd17b7 3110045C21Rik
Ndufs2 Dcaf8 Opn3 Chml Parp1 C130074G19Rik ENSMUSG00000097261 Slc30a10 Angel2 Atf3 ENSMUSG00000103114 Nek2 Gm38037 Rcor3 A130010J15Rik Lamb3 Myct1 Lats1 Abracl Ifngr1 Bclaf1 ENSMUSG00000069713 Rnf146 Hey2 Cdk19
Wasf1 Cdc40 Smpd2 Ppil6 Foxo3 Qrsl1 Gm35028 Ascc3 Man1a Gm16998 Gm36595 Ccdc138 Psap ENSMUSG00000104762 Gm47594 Slc25a16 Cdk1 Tfam Snrpd3 Gucd1 Cfap410 Agpat3 Gm47992 Rrp1 Pdxk
Tpgs1 Polrmt Adamtsl5 Mknk2 Ap3d1 Timm13 Lmnb2 Apba3 Hmg20b Washc4 Pwp1 Utp20 Gas2l3 Fgd6 Vezt Gm49628 Gm48868 Eea1 Gm33981 Cep290 Tmtc3 Ppp1r12a ENSMUSG00000112430 Gm20758 Yeats4
Gm48772 Llph Os9 Arhgef25 Zbtb39 Stat2 Myl6 Pmel Mmp19 Limk2 Gal3st1 Ccdc117 Ppia Gm22123 Snora9 Snhg15 Fignl1 C1d Ugp2 Gm12043 Pus10 Pex13 Rtn4 Eml6 Gm8098
Rhbdf1 Ubtd2 Rars1 Ttc1 Rnf145 Adam19 Ifi47 Zfp354c Rmnd5b Vdac1 Gm2a Galnt10 Sap30l 2010001A14Rik Gemin5 Flcn ENSMUSG00000087249 ENSMUSG00000098349 Alkbh5 Llgl1 Shmt1 Dhrs7b Gm45605 Mapk7 Akap10
Pfas Chrnb1 Slc25a11 Rnf167 Inca1 Dhx33 Zzef1 Cyb5d2 Gm16075 Flot2 Traf4 Nek8 Tlcd1 Rab34 Aldoc Lgals9 Rffl Synrg Med13 ENSMUSG00000088184 Mtmr4 ENSMUSG00000085992 Kat7 Gm11520 Atp5mc1
Kpnb1 Pip4k2b Mir8102 B230217C12Rik Med1 Ormdl3 Gm11939 Dnajc7 Coasy Aarsd1 ENSMUSG00000065944 ENSMUSG00000086283 ENSMUSG00000084375 ENSMUSG00000086162 Hexim1 Hexim2 Kansl1 Tanc2 Ftsj3 Psmc5 Cep95 Ddx5 1810010H24Rik Gm11715 Rgs9
Amz2 Wipi1 Mrpl58 Nup85 Fbf1 Snhg16 Gm11731 Gm11729 Sgsh Slc26a11 P4hb Ogfod3 Hexd Dtnb Cenpo Ptrhd1 Gm48075 Pum2 Rdh14 Gm48291 Rrm2 Gm47705 Gm15901 ENSMUSG00000064489 ENSMUSG00000064663
Nfkbia Togaram1 Lrr1 Pygl 3110056K07Rik D830013O20Rik Gm39473 Rhoj Syne2 Esr2 4930426I24Rik Pals1 Srsf5 ENSMUSG00000112880 Mideas Aldh6a1 Lin52 Isca2 Npc2 Gm48709 Fcf1 Arel1 Ylpm1 Flvcr2 Ahsa1
Vipas39 ENSMUSG00000106561 Adck1 Gm5655 Eml5 Ttc8 Gm10433 Ttc7b Dglucy Fbln5 Gm28577 Vrk1 Wars1 Wdr25 Exoc3l4 ENSMUSG00000097081 Zfyve21 Xrcc3 Ppp1r13b Inf2 Cdca4 Crip1 ENSMUSG00000113259 Gm2123 ENSMUSG00000113493
Inhba Zscan26 H4c11 Gm48356 H4c6 H3c4 H3c3 ENSMUSG00000106595 Sox4 Gmds ENSMUSG00000113965 Wrnip1 Tubb2a ENSMUSG00000114828 ENSMUSG00000114800 Rreb1 ENSMUSG00000114525 Eef1e1 Cenpp Nol8 Tspan17 Smad5 ENSMUSG00000098328 ENSMUSG00000098614 ENSMUSG00000098732
Idnk Gm48295 Ubqln1 Isca1 ENSMUSG00000089875 Slc71a2 F630042J09Rik Zfp874a Gm38307 Tent4a Ice1 Mrpl36 Zfp72 Rhobtb3 Adgrv1 Gm49223 Rasa1 Serinc5 Tbca Zbed3 Polk Mccc2 Trappc13 Trim23 Shld3
Cwc27 Srek1ip1 AI197445 Pde4d ENSMUSG00000088814 Fst Itga1 Gm49395 Hmgcs1 Abhd6 Gm8438 ENSMUSG00000083606 Usp54 ENSMUSG00000099966 Vcl ENSMUSG00000114922 Tasor Actr8 Uqcc5 Dph3 Oxnad1 Arhgap22 Ghitm ENSMUSG00000115275 Gm49124
Gm15601 ENSMUSG00000115410 Gch1 Ktn1 Rnase4 Ang Mettl17 Zfp219 Gm49086 Tox4 Rab2b Dad1 Abhd4 Ngdn Pck2 Dcaf11 ENSMUSG00000053588 Kpna3 Fdft1 Scara5 Esco2 Clu ENSMUSG00000114697 Cdca2 Sorbs3
Slc39a14 Slc25a30 Gpalpp1 Nufip1 1700108F19Rik Dgkh Pibf1 Dis3 Uchl3 Ubac2 ENSMUSG00000102112 Rimoc1 Gm2093 Oxct1 ENSMUSG00000087221 Ttc33 ENSMUSG00000087532 Nup155 Gm48956 Laptm4b Klf10 Oxr1 Gm24751 Eny2 Nudcd1
Tbc1d31 ENSMUSG00000116498 Myc Ccn4 Zfat Gm28976 ENSMUSG00000100880 Plec Scx Gm49540 ENSMUSG00000116413 Tst Mpst ENSMUSG00000097085 Eif3l Pla2g6 Maff Mief1 Zc3h7b Tef Aco2 Phf5a Csdc2 Pmm1 Smdt1
Naga Gm20324 Pacsin2 5031439G07Rik Zbed4 Ppp6r2 Sbf1 Arsa ENSMUSG00000097068 Asb8 ENSMUSG00000116223 Gm16537 Tarbp2 ENSMUSG00000052414 Atf7 Mir148b Itga5 Dnaja3 Nagpa Pmm2 Tmem186 Tekt5 Prkdc Mapk1 ENSMUSG00000116936
Trmt2a ENSMUSG00000087556 Hira Klhl24 Alg3 Eef1akmt4 Eef1ece2 Magef1 Map3k13 1300002E11Rik Crygs ENSMUSG00000084439 Bcl6 Gm37419 Gm46545 ENSMUSG00000116793 Pigx Cep19 Rnf168 Tnk2 Heg1 Polq Stxbp5l ENSMUSG00000084602 Dzip3
Rpl24 Gm28037 Nit2 Hspa13 Usp25 Mir99ahg Gm21816 ENSMUSG00000088249 Hemk2 Tiam1 Mis18a 1810053B23Rik Dop1b Chaf1b ENSMUSG00000116822 Lca5l Zbtb21 Mpc1 Sft2d1 4930506C21Rik Gm49987 Acat3 Afdn Wdr27 BC002059
Zfp960 Zfp53 Zfp213 Flywch1 Gm16275 Atp6v0c Rnps1 Cramp1 Clcn7 Ube2i Nme4 Fam234a Gm16580 Ergic1 Itpr3 Hmga1 Gm49774 Bltp3a Taf11 Fkbp5 Kctd20 ENSMUSG00000117080 ENSMUSG00000117050 BC004004 Btbd9
Gm50240 Glo1 Wiz Cyp4f17 Zfp763 Adamts10 Rab11b ENSMUSG00000090952 Ndufa7 Rps28 Rgl2 Rps18 Vps52 AA388235 Ring1 Mir219a-1 Gm26940 Mir219c Gm50336 Ppt2 Gm20460 Atf6b Dxo Whr1 Hspa1b
Hspa1l Hspa1a Ppp1r18 ENSMUSG00000087443 Mrps18b Ppp1r10 Gm20391 Ptchd4 Adgrf2 Slc35b2 Slc29a1 Gm20517 Bysl Med20 Kif6 Ubxn6 Tnfaip8l1 Plin3 Vapa Gm49909 Fam98a Cebpzos Thumpd2 Srbd1 Calm2
ENSMUSG00000117486 Epc1 Gm7523 Riok3 Taf4b Cdh2 Ino80c Fhod3 ENSMUSG00000054745 Wdr36 Cdc23 Ctnna1 Sil1 Gm50149 Ecscr Sting1 Cd14 Fgf1 Dcp2 Dmxl1 Prr16 Dctn4 Arsi Nedd4l Gm50247
Poli Mbd1 Pstpip2 Ctdp1 Zfp236 ENSMUSG00000118012 Gm50419 Timm21 Rttn Mir6359 Yif1a ENSMUSG00000117966 Znrd2 Gm50387 Slc25a45 Znhit2 Ppp1r14b Otub1 Naa40 Slc3a2 ENSMUSG00000118261 Polr2g Snora57 1810009A15Rik Mir5136
Gm49416 ENSMUSG00000086213 Psat1 D030056L22Rik ENSMUSG00000053279 Ranbp6 Cstf2t ENSMUSG00000076300 Pank1 A330032B11Rik Hells Sorbs1 Lcor Hps1 Cutc Cox15 Scd1 Fbxl15 Actr1a Wbp1l Borcs7 Mir6407 ENSMUSG00000097636 Pdcd4 Acsl5
Dclre1a Nhlrc2 Fhip2a B230217O12Rik Pdzd8 Dhtkd1 Rbm17 Mindy3 Hacd1 Arl5b Nsun6 4930426L09Rik Pip4k2a Gm13346 Arhgap21 Gm13387 Tubb4b Edf1 Phpt1 Egfl7 Rexo4 Brd3 Gm25541 Gm13421 Rxra
Col5a1 Ralgds Ak8 Spaca9 Zer1 Tbc1d13 Spout1 Gpr107 D330023K18Rik Swi5 Golga2 Bbln Rabepk Fbxw2 Stom Morn5 Ndufa8 Stam2 ENSMUSG00000084938 4930555B11Rik Gm13571 Ttc21b ENSMUSG00000109667 Sp5 Dync1i2
Chrna1os Chn1 Agps Cwc22 Serping1 Ssrp1 P2rx3 Cnot12 Ptpmt1 ENSMUSG00000091037 Slc39a13 Lrp4 Ldlrad3 Caprin1 A930018P22Rik Hipk3 Lgr4 ENSMUSG00000099470 Chac1 Gm28042 ENSMUSG00000087458 Jmjd7 Ubr1 Tubgcp4 Zscan29
Serf2 Spg11 Sord Polr1b Snrpb Itpa Prnd Gm11687 Kat14 Pet117 ENSMUSG00000001768 Kiz Plagl2 ENSMUSG00000109877 Map1lc3a Mmp24os1 Rbl1 Sack1d Lpin3 Tomm34 Zswim1 Slc35h1 Znfx1 ENSMUSG00000092849 AY702102
Pfdn4 Gm16796 Ctsz Tcea2 Zfhx4 Pag1 E2f5 Prkci Zfp639 Mfn1 Zfp267 Anxa5 1810062G17Rik Exosc9 Jade1 Gm37854 Gm37170 Tm4sf1 Selenot ENSMUSG00000036381 Slc33a1 Gm26850 Schip1 Nmd3 Gm23484
Gm37784 Trim2 Sh3d19 Mrpl24 Mettl25b Isg20l2 Ssr2 Ash1l Dap3 Krtcap2 Trim46 Efna1 Pygo2 Snapin Pip5k1a Mcl1 Rprd2 Prpf3 Gm26594 Otud7b Bola1 H2ac21 Gm15444 ENSMUSG00000106431 H4c14
Gm38227 Cd160 Zfp697 Gm12485 Gm43463 Gm43467 Bcas2 ENSMUSG00000054379 ENSMUSG00000084653 Wdr77 Atp5pb Gm42890 Rbm15 Cyb561d1 Gm43099 Gm42664 Alg14 Gm4610 Fnbp1l Cfi Bdh2 Gm43691 Metap1 Eif4e Mir1956
Gbp2 Kyat3 Prkacb ENSMUSG00000106515 Zzz3 Acadm Chd7 ENSMUSG00000085558 Ccne2 Coq3 ENSMUSG00000087049 Gm25581 Dnaja1 Mir207 ENSMUSG00000094959 ENSMUSG00000095871 Mir5123 Bag1 Chmp5 Kif24 Nudt2 Tln1 Creb3 Hint2 Glipr2
Tdrd7 Tgfbr1 Svep1 Inip Wdr31 Lurap1l Gm11268 Rraga Gm49891 Usp1 Leprot Gm12731 ENSMUSG00000086172 Acot11 Cc2d1b Gm12743 Zfyve9 Stil Pdzk1ip1 Rad54l Akr1a1 Prdx1 Dynlt4 Btbd19 ENSMUSG00000096280
Artn Hyi Yrdc 1110065P20Rik Meaf6 Gm12932 Eva1b Iqcc 1700003M07Rik ENSMUSG00000077323 Gm28872 Snora44 Snora16a Snhg12 ENSMUSG00000105911 Rcc1 Gm17300 Snora73a Snhg3 Stx12 Gm13033 Ahdc1 Wasf2 Rps6ka1 Pafah2
Stmn1 ENSMUSG00000092812 Il22ra1 Id3 Ece1 Ubr4 ENSMUSG00000028590 Nppb Gpr157 Park7 Per3 Smim1 Ski Prkcz Aurkaip1 9430015G10Rik Agrn Isg15 Steap4 ENSMUSG00000105068 ENSMUSG00000085352 Napepld Orc5 6030443J06Rik Nup42
1700096K18Rik Nom1 Ost4 Eif2b4 Snx17 Zfp513 Gpn1 ENSMUSG00000107142 Ppp1cb Msantd1 Lrpap1 Acox3 Grpel1 2210406O10Rik Slc2a9 Stim2 Klhl5 Smim14 Gm43552 ENSMUSG00000107195 Rbm47 Gm26725 Gm43282 Nfxl1 Gm42802
Gm34648 Ugt2b35 Grsf1 Art3 Cxcl10 Fras1 Slc10a6 Aff1 Zfp644 Gm28039 Cdc7 Btbd8 Dr1 Pigg Gm43081 Gm35315 C130026L21Rik ENSMUSG00000105376 Myo1h Gltp Ankrd13a 4930515G01Rik Pop5 Rnf10 Sirt4
Pxn Cit Tbx3 Oas1c Oas1b Ptpn11 Mapkapk5 Adam1a Gm42878 Pheta1 ENSMUSG00000104719 Gm43412 Tmem120b 4932422M17Rik Gm42651 Zcchc8 Tctn2 Ncor2 Scarb1 Nipsnap2 Psph Asl Fis1 Cldn15 Plod3
Znhit1 Gm43012 Gnb2 Lrch4 Irs3 Lamtor4 Gm38232 Ttyh3 Radil Mtif3 8430423G03Rik Gm42791 5930430L01Rik Gm15408 Uspl1 Mm2pr Brca2 Rpa3 Umad1 Gm45062 Mdfic Tspan12 Asb15 Flnc Rncr4
ENSMUSG00000086542 Lrguk Gm14547 Ubn2 Epha1 Gm44470 Zfp777 ENSMUSG00000092928 Gm53041 Pals2 Hibadh Tax1bp1 Gm43966 Nod1 Ggct Crhr2 Avl9 Nt5c3 Vmn1r4 Abcg2 Krcc1 Mir8112 Tmem150a Mat2a Particl
Tcf7l1 Dok1 Wbp1 Gm44287 Gm15475 ENSMUSG00000101655 Mxd1 Gfpt1 Vmn1r40 Tmem43 Chchd4 Gm15737 Eogt Gm44065 Gm23234 Vhl Gm43912 Hrh1 Tamm41 Plxnd1 Csgalnact2 Bms1 Cacna1c Lpcat3 Gm45234
Atn1 Cd9 ENSMUSG00000101162 Gm44243 Crebl2 Gm19434 Wbp11 BC049715 C2cd5 Gm29708 Zfp865 Zfp444 Zim1 Zfp128 Rnf225 Ccdc9 Zc3h4 Gm45510 Ap2s1 Gemin7 Pvr ENSMUSG00000090075 Gm44943 Zfp111 Gsk3a
Lipe Rab4b Coq8b Sertad3 Dyrk1b Gm44702 Zfp790 Zfp382 Kmt2b Mir3569 Cox6b1 Tmem147os Lsr Fam187b Pop4 Gm28453 2410002F23Rik 1700008O03Rik Josd2 Gm18256 Pnkp Ap2a1 Gm15545 Prmt1 Rps11
Ppfia3 Mtag2 Gm45619 Plekha4 Sphk2 Rpl18 Nomo1 Tph1 Uevld Mir6416 1810008I18Rik Lrrk1 Ttc23 AU020206 Vps33b Unc45a Hdgfl3 ENSMUSG00000109383 ENSMUSG00000109341 Zfand6 Crebzf Ndufc2 Lrrc32 Uvrag Gm45185
Arrb1 Chrdl2 Rab6a Fam168a Rhog Rpl27a Swap70 Irag1 Zbed5-ps Gde1 Xpo6 Spns1 Sgf29 2510046G10Rik Bola2 Slx1b Aldoa Sephs2 Gm44729 Srcap Fbxl19 Hsd3b7 Sec23ip Gm44672 Wdr11
Plekha1 ENSMUSG00000086108 Oat Stk32c Inpp5a Zfp511 Tubgcp2 Or13s1-ps1 Hras Lrrc56 Ctsd Gm38321 Gm44930 Pex11g ENSMUSG00000108941 Cdc16 Upf3a Cln8 Gm21769 6820431F20Rik Vps36 Smim19 Slc20a2 Gm45555 Golga7
Gm45412 Gm45164 Tcim Tnks Eri1 Trmt9b Pcm1 Gm25309 Irf2 Aga Gm24677 Zfp781a Zfp964 Pbx4 Gatad2a Fkbp8 Ell Ssbp4 Pde4c Use1 Babam1 Ushbp1 Mvb12a Tmem38a Smim7
Tom1 Gm45822 Mmaa ENSMUSG00000097174 Gm45602 Tecr Dnajb1 Palm3 Calr Prdx2 Tent4b Gm45640 Rpgrip1l Fto Bbs2 Nup93 Ccl17 Ccdc102a Adgrg1 Cnot1 4930513N10Rik Nae1 Ca7 Matcap1 ENSMUSG00000110611
Tppp3 Ctcf Slc7a6os Prmt7 Cdh3 Ist1 Cmtr2 St3gal2 Ddx19a Aars1 Mir1957b Znrf1 Cfdp1 Map1lc3b Zcchc14 Banp Gm27011 Snai3 Afg3l1 Rab4a Sipa1l2 Gm10717 Alkbh8 Ddi1 Amotl1
Taf1d Smco4 Zfp560 ENSMUSG00000110910 Carm1 Ecsit Gm47716 Gm18820 Gm37474 Gm27163 Hyls1 Pate2 Vwa5a Scn3b ENSMUSG00000111511 Tlcd5 C2cd2l Slc37a4 Ift46 Mpzl2 Pafah1b2 Cadm1 Gm5617 Rbm7 Gm6981
Psma4 AY074887 Etfa Hmg20a Peak1 Cox5a Pkm Anp32a Skor1 Rbpms2 Zfp609 Ciao2a Polr2m ENSMUSG00000104273 Ccpg1 Pierce2 Tmod3 Gm27210 Klhl31 C920006O11Rik Lca5 Tpbg Adamts7 Dipk2a Atp1b3
